microRNA set: NONHSAG053535
Species: Homo sapiens
Database: miEAA, NPInter mature

microRNAs (12):
- hsa-miR-219a-5p
- hsa-miR-346
- hsa-miR-378a-5p
- hsa-miR-378b
- hsa-miR-378c
- hsa-miR-378d
- hsa-miR-378e
- hsa-miR-378f
- hsa-miR-378h
- hsa-miR-378i
- hsa-miR-422a
- hsa-miR-4782-5p
